Organism: Mus musculus
Source: miEAA, GO Annotations indirect mature

microRNAs (1):
- mmu-miR-335-5p

microRNA set: positive regulation of hexokinase activity (GO:1903301)
